# Desbuquois dysplasia

Organism: Homo sapiens
Source: Alliance of Genome Resources disease annotations
Evidence codes: IAGP association of genotype and phenotype; IEA electronic annotation

An osteochondrodysplasia characterized by short stature, joint laxity, scoliosis, and advanced carpal ossification with a delta phalanx.

Associated genes (2):
- CANT1 (calcium activated nucleotidase 1): implicated via orthology, IEA based on Cant1 (Mmu) | implicated, IAGP
- XYLT1 (xylosyltransferase 1): implicated, IAGP

Identifier: DOID:0060462
Synonyms: Desbuquois Syndrome; micromelic dwarfism with vertebral and metaphyseal abnormalities and advanced carpotarsal ossification
Parent terms: is a polydactyly; is a osteochondrodysplasia; is a Heterotopic Ossification; is a Joint Instability; is a Dwarfism; is a Craniofacial Abnormalities
